# HDMYZ HAEMATOPOIETIC AND LYMPHOID TISSUE

Organism: Homo sapiens
Source: Enrichr library Cancer Cell Line Encyclopedia
Set type: genes highly expressed in a cancer cell line relative to other lines
Resource: https://portals.broadinstitute.org/ccle/home

Genes (115):
- ABTB3 (ankyrin repeat and BTB domain containing 3)
- ADAMTS18 (ADAM metallopeptidase with thrombospondin type 1 motif 18)
- ADAMTSL1 (ADAMTS like 1)
- AGTR1 (angiotensin II receptor type 1)
- ANKRD37 (ankyrin repeat domain 37)
- ANKS1B (ankyrin repeat and sterile alpha motif domain containing 1B)
- ANO3 (anoctamin 3)
- APBA1 (amyloid beta precursor protein binding family A member 1)
- BCO2 (beta-carotene oxygenase 2)
- BPGM (bisphosphoglycerate mutase)
- C14orf39 (chromosome 14 open reading frame 39)
- C8orf48 (chromosome 8 open reading frame 48)
- CARD8 (caspase recruitment domain family member 8)
- CDCP1 (CUB domain containing protein 1)
- CFAP20DC (CFAP20 domain containing)
- CFAP299 (cilia and flagella associated protein 299)
- CFAP69 (cilia and flagella associated protein 69)
- CITED4 (Cbp/p300 interacting transactivator with ED-rich tail 4)
- CLEC4GP1 (C-type lectin domain family 4 member G pseudogene 1)
- CNIH3 (cornichon family AMPA receptor auxiliary protein 3)
- COL22A1 (collagen type XXII alpha 1 chain)
- COL23A1 (collagen type XXIII alpha 1 chain)
- CTLA4 (cytotoxic T-lymphocyte associated protein 4)
- CUBN (cubilin)
- CXCL6 (C-X-C motif chemokine ligand 6)
- CYP4A11 (cytochrome P450 family 4 subfamily A member 11)
- DACH2 (dachshund family transcription factor 2)
- DKK2 (dickkopf Wnt signaling pathway inhibitor 2)
- DMRT1 (doublesex and mab-3 related transcription factor 1)
- DNM3OS (DNM3 opposite strand/antisense RNA)
- DOK5 (docking protein 5)
- ELK3 (ETS transcription factor ELK3)
- ESM1 (endothelial cell specific molecule 1)
- FABP4 (fatty acid binding protein 4)
- FBXL21P (F-box and leucine rich repeat protein 21, pseudogene)
- FGF5 (fibroblast growth factor 5)
- FOXC2 (forkhead box C2)
- FXYD7 (FXYD domain containing ion transport regulator 7)
- GABRB1 (gamma-aminobutyric acid type A receptor subunit beta1)
- GALNT16 (polypeptide N-acetylgalactosaminyltransferase 16)
- GGT5 (gamma-glutamyltransferase 5)
- GRIA1 (glutamate ionotropic receptor AMPA type subunit 1)
- HAND2 (heart and neural crest derivatives expressed 2)
- HAPLN1 (hyaluronan and proteoglycan link protein 1)
- HBBP1 (hemoglobin subunit beta pseudogene 1)
- HBE1 (hemoglobin subunit epsilon 1)
- HOATZ (HOATZ cilia and flagella associated protein)
- HTR7 (5-hydroxytryptamine receptor 7)
- IL31RA (interleukin 31 receptor A)
- INSC (INSC spindle orientation adaptor protein)
- INSYN2A (inhibitory synaptic factor 2A)
- ITGA10 (integrin subunit alpha 10)
- JAM2 (junctional adhesion molecule 2)
- KCNF1 (potassium voltage-gated channel modifier subfamily F member 1)
- KDR (kinase insert domain receptor)
- LECT2 (leukocyte cell derived chemotaxin 2)
- LMO1 (LIM domain only 1)
- LOC100128590
- LOC100505609
- LOC100505908
- LOC100505963
- LOC100506057
- LOC100506757
- LOC100507009
- LOC100507065
- LOC100507390
- LOC100507449
- LOC728730
- MAST4 (microtubule associated serine/threonine kinase family member 4)
- MCL1 (MCL1 apoptosis regulator, BCL2 family member)
- MEIOB (meiosis specific with OB-fold)
- MOSMO (modulator of smoothened)
- NLRP10 (NLR family pyrin domain containing 10)
- NPPC (natriuretic peptide C)
- NPY2R (neuropeptide Y receptor Y2)
- OR3A2 (olfactory receptor family 3 subfamily A member 2)
- P4HA3 (prolyl 4-hydroxylase subunit alpha 3)
- PDE11A (phosphodiesterase 11A)
- PDE1A (phosphodiesterase 1A)
- PEX5L (peroxisomal biogenesis factor 5 like)
- PKNOX2 (PBX/knotted 1 homeobox 2)
- PPM1J (protein phosphatase, Mg2+/Mn2+ dependent 1J)
- PRAC1 (PRAC1 small nuclear protein)
- PRAC2 (PRAC2 small nuclear protein)
- PRRX1 (paired related homeobox 1)
- PSG1 (pregnancy specific beta-1-glycoprotein 1)
- PSG9 (pregnancy specific beta-1-glycoprotein 9)
- PTPN22 (protein tyrosine phosphatase non-receptor type 22)
- RAD21L1 (RAD21 cohesin complex component like 1)
- RIMS1 (regulating synaptic membrane exocytosis 1)
- RSPO2 (R-spondin 2)
- S1PR1 (sphingosine-1-phosphate receptor 1)
- SERTM1 (serine rich and transmembrane domain containing 1)
- SFRP1 (secreted frizzled related protein 1)
- SGIP1 (SH3GL interacting endocytic adaptor 1)
- SLC35F1 (solute carrier family 35 member F1)
- SLC45A1 (solute carrier family 45 member 1)
- SLC66A1LP (solute carrier family 66 member 1 like, pseudogene)
- SPATA4 (spermatogenesis associated 4)
- STC1 (stanniocalcin 1)
- STEAP1B (STEAP family member 1B)
- STK32A (serine/threonine kinase 32A)
- TBX15 (T-box transcription factor 15)
- TFB1M (transcription factor B1, mitochondrial)
- THBD (thrombomodulin)
- TMEM35A (transmembrane protein 35A)
- TSGA10IP (testis specific 10 interacting protein)
- TUT7 (terminal uridylyl transferase 7)
- USP12 (ubiquitin specific peptidase 12)
- VEPH1 (ventricular zone expressed PH domain containing 1)
- XDH (xanthine dehydrogenase)
- ZHX3 (zinc fingers and homeoboxes 3)
- ZIC1 (Zic family zinc finger 1)
- ZNF474 (zinc finger protein 474)
- ZNF846 (zinc finger protein 846)
